SMC1A (structural maintenance of chromosomes 1A) (part 3 of 4)
Homo sapiens, TFLink, small- and large-scale evidence

Targets, continued:
TRAK2, REPS2, RESF1, OSGEPL1, TRGV8, IGLV6-57, BPGM, SPCS1, CYB5R3, ITM2B, EFHD1, MORF4L2, ZBTB41, ZKSCAN2, ABLIM1, CHURC1-FNTB, PNKD, NDUFB2, CCDC174, DPP10, HNRNPUL2-BSCL2, ACCS, PTP4A2, GTF3C6, OR3A2,
TMEM273, LAMA5, PRKCE, MINAR1, KCNK6, CCDC13, IDS, DCAF5, MAPKBP1, TMEM158, ARHGAP23, SLC7A6OS, TUFM, PLD1, ENTPD6, ADGRF3, SNX5, TEAD2, RAPSN, PSMC3IP, CDHR4, PFKP, SBF2, SPARC, YWHAH,
COA7, FBXW5, SMYD5, MRPL27, GALNT4, ST8SIA4, BTG1, NRG4, SCARB2, STRADA, LEMD2, GABARAPL2, IQCK, RMND5A, KCTD11, NDUFA6, MAP3K10, ARX, DGKA, RNFT1, ZNF221, FAM171B, SDC1, ZNF77, OXSM,
RCAN3, PINLYP, STAU2, SNX19, RPP25, UBE2V1, GTF2H2C, RBX1, STOX1, SPIN3, HPGD, CXCL8, BCKDK, EYA3, HMGCLL1, S100PBP, CCDC6, CDC123, ATRN, TIGD4, CREBRF, CCDC196, RANBP3, TMEM53, PLA2G7,
PRSS1, ENTPD1, FAM184A, CD82, EPHA2, AKAP3, USP4, PAPSS2, RALGDS, PPIL3, ZNF175, CNPY3, GET4, CSHL1, CEP85, MOB1A, FOLH1, CEMP1, THUMPD1, RANBP17, PUM1, BRIX1, HAPLN2, SALL1, PTGFRN,
NDUFB4, ZC3H12C, CMTM2, DAPK3, EPHA1, ADCYAP1, PTPRJ, ZSCAN31, ARHGEF9, BAHCC1, POR, HAPSTR1, ZNF804B, EXOSC6, SLC23A2, SLC33A2, RAD52, BCAP29, SNX33, CLDND2, VSIG1, TATDN3, LRRK1, NPAT, ZNF793,
ARHGEF18, TMEM171, ILF3, KCTD17, PTCHD1, SLC6A4, NRXN3, LSMEM1, INKA1, PTTG1, MTHFSD, C5orf63, EXOSC1, FGD4, ANAPC1, TRIM69, IGLV3-19, PSMB1, CKAP5, ZNF622, ORC4, NUP133, XDH, TBC1D22A, DCTN5,
CNOT10, CNOT6, ACTBL2, APBB1, HIPK2, ABRA, AQP7, HHIPL2, UBQLN4, GDPD1, FAM162A, S100A11, FBLN1, CLDN5, WWC1, GOLGA7B, RAB7A, HACE1, DPY19L4, OSBPL7, PPM1E, P2RX4, GLB1L2, EHD3, ADNP2,
PDHA2, NEU1, PRPF40B, PLCB1, SNTG1, TMC7, RAB42, GEMIN7, ROCK1, RPS27, KBTBD11, ACTB, PLCB4, INVS, GINM1, DPYSL5, DRC3, FZD1, ERGIC3, GSDMA, F13A1, SLC25A32, UBXN7, LBHD1, SLC35G2,
ZNF517, EVC2, RAB11FIP4, UBE2D4, GRK2, ACADSB, CLSTN1, PRXL2B, DDX6, ZNF746, CARS1, TRAPPC2L, LAMTOR5, PUDP, BMS1, SOAT1, DHX15, ITGB4, S100A13, TREX2, PPM1N, SEZ6, IGLV1-47, ALDH7A1, LRRC40,
ZNF408, SNW1, RPL27A, TLL1, ICAM2, GPR137, CHAMP1, ZNF770, TRAV8-7, ETFA, ERBB2, SMG1, DEXI, XTBD1, MAPRE2, RPL39L, ACTL8, FASTKD2, ARRB2, NDUFB5, RAB3B, HMGN5, FGF10, ZFP28, CD300LB,
FOXN2, ZDHHC24, CCDC171, GPRASP3, EFNB2, MTTP, UBC, WDR47, ADSL, NFKB2, SUCLG2, ATPAF2, ERP44, PPME1, CTBP1, WDR43, BGLAP, SLIRP, CRAT, SPHK2, SRCIN1, PPP3CC, PTBP1, NDUFA13, OTUD6B,
FATE1, GGT1, TSPAN17, SC5D, NKX2-1, GNLY, PELI2, PIK3IP1, AVPR1A, FAM131C, CCDC12, EFNA3, SFMBT1, DIAPH1, HTD2, DTD2, TMEM141, FUT4, BTN2A2, CFAP61, XYLB, NIBAN1, HSPH1, DLGAP5, CTTNBP2NL,
HGH1, CTCF, WRAP53, MAP1LC3B, RFXAP, ATXN7L2, TRIM45, SKP1, GBP1, ENGASE, CCDC9B, SH2D3A, ZDHHC4, DPH2, RBM15, KCTD13, LRRCC1, CDKL2, CCDC32, PRPS2, RB1CC1, PCMTD2, CHRNA5, TTC7B, VAMP8,
NAT14, DTX1, ZNF624, LTO1, CCL16, RTN1, FBXO15, C3orf52, JAK3, PRICKLE1, OR51E2, SCRN1, RUFY3, SNX29, ANO1, ANKRD31, PSTPIP2, TSPAN9, LMAN1L, GPX8, CPLANE1, DELE1, CTNNB1, TNRC6C, CEP57L1,
ABTB1, SRPX2, RELB, FARS2, TP53I13, ZNF318, BACE1, LLGL1, CFL1, UBE2A, SLC5A7, IL27RA, CRLF1, TTC14, COMTD1, SPRING, MTCH2, ZHX1, COL1A1, PDPK1, PLOD3, CAPS, TMCC2, CCL17, TMEM38B,
ZBBX, STAU1, ZCCHC8, SYT10, OPA1, FRAS1, ZNF217, FAIM, ZMYM1, KANSL1L, DNAH17, AGPS, AFF4, YWHAE, NOS3, SEL1L, BTF3L4, HPCAL1, CMSS1, NUDT8, LY9, GLIS2, FAM114A1, FGF16, TNNT1,
WFDC12, TMEM35B, PCNX1, GSTA4, ATP8B1, PKN3, RPGR, MRPL49, YTHDC1, IGFBP7, SLC25A11, LIMS1, KLHL32, DNAJC25, CFAP36, SNURF, TSEN54, MID1IP1, PRKRIP1, XK, ARHGAP20, MSANTD3, ABITRAM, POM121L12, CHPF2,
SEPTIN7, POGLUT1, UNC93B1, NYAP1, ZNF836, PRCP, SRSF10, SSC5D, PPIL2, ZNF644, CACNA1H, ZNF329, PDIA6, SOCS1, LRRC61, SETDB1, NACAD, AGK, ERBIN, LEMD1, CPNE1, VSNL1, NR2F1, PIP5K1C, PKN1,
SSB, RCHY1, SETD2, AAK1, RSPH14, SPRYD3, IGFLR1, TTLL4, NDRG4, CUL9, CDKN2D, GPI, PQBP1, PCDHB14, NANOS3, TMEM242, WASF3, SPG11, FGF18, ABCC9, PROKR1, DNAH10, DFFA, VPS51, RELN,
WASF1, EFCAB12, SULT6B1, OTOP2, CLTB, CCPG1, GBA2, TBL1XR1, GNGT2, SLC22A16, SEC61B, CCDC117, LDAH, PHKB, MAB21L2, GRK5, ESRRA, MGAT2, ZNF493, SUSD4, ARHGAP24, TRAPPC13, LDHC, ALOX15, LOXHD1,
ZNF180, MXD3, PRPF38B, ARIH2, ETNPPL, SLC4A8, DUS1L, MUCL1, SLC17A7, PROC, PIP4K2A, FGD1, ZNF362, PRPF38A, PATL2, PER2, GPATCH2, MYH9, S100A9, RSRC1, GNG10, ZGRF1, DDX17, POLA2, RADIL,
AJAP1, PAH, PRIMPOL, FAM221A, SUB1, ARMC3, COL5A3, HINT3, RABEPK, KHSRP, BICRA, SDHB, USO1, ZNF594, GVQW3, ZNF354C, MTMR1, MIB2, RFWD3, VEGFA, UBR1, CFAP74, NOP53, C1orf210, CYP27A1,
KARS1, PALM2AKAP2, NUTF2, SEPSECS, DERPC, ANAPC10, NR4A2, CACHD1, NFKB1, ACBD4, SRSF4, ZNF684, RAPGEF1, TNFRSF10B, DENND4A, ARCN1, ITGB5, NR3C2, TMC4, PLBD2, TANK, HSPBAP1, VPS37A, IL13RA2, AVL9,
ACADM, PPP2CA, MAPT, DUSP6, ARHGAP4, FCSK, GPR4, SGPP1, FCRL6, RPL28, KLHDC3, BRD10, TMEM259, AMER1, HTR7, PPP2R5A, CYB5B, RNF215, HDGFL1, CFAP119, DNAJC1, KLK10, CHODL, SCNN1A, SPG7,
CDKL5, TBL3, MYBL1, ATP5ME, RYK, CXorf66, KIAA0825, OTOA, CA11, LAMC2, RPL26, ATG4C, SRP9, DOK1, TRAJ6, CHD2, PAN3, ZNF627, WTIP, SEC14L5, BHMT2, C6orf52, GCNA, VPS26C, SF3B5,
CCDC90B, TG, ETV7, NHERF2, ATP5MC2, VPS18, MTSS2, PTPRQ, PPDPF, IGLV3-27, RGS20, PIGQ, NET1, ZNF561, TECTA, ARSK, SPATA2L, ERBB3, TFDP2, VMA12, TRIM7, CCDC194, CUTC, PHF5A, EGR3,
S100A14, MOCOS, RAB2B, GH1, NT5DC2, NTRK2, SLC4A11, SEMA5A, GLI2, ASMTL, SCARA3, KMT2D, MIIP, TMEM60, PURB, TRIM33, TMEM219, ZNF551, CLMN, PGBD2, CNBD2, IL11RA, MBD3, FOXJ2, ADGRE5,
ENY2, AATF, RELA, ARHGAP19, THAP10, C11orf52, ADCY9, ETS2, RPL29, HNRNPR, UBB, B3GALT4, SLC9B1, SLC8B1, AGBL3, GCKR, SFR1, ASB1, DTWD2, IFI6, KCNAB1, COPZ1, URGCP-MRPS24, HJURP, PPP1R3E,
CDH5, ANKRD18A, ZNF292, RPP30, PPL, TAF3, RSBN1, ZNF672, TOR1AIP2, RABGAP1L, DYRK3, SERPIND1, HOXD3, METTL22, FAM8A1, PNPLA8, CCT6B, TMEM215, KCTD2, DHX33, KLC1, TMTC2, PCDHGC3, MED15, TMEM200C,
LRRC8C, SLC4A10, SIGMAR1, SLC45A4, GNAT1, GRN, SLCO6A1, MYO1C, ZNF671, DSN1, PHC1, FAM229A, TKTL2, PCK2, LDHD, BORCS7-ASMT, SPOCK2, SDR9C7, UNK, GLB1, L3MBTL3, MTHFD1, TMEM106C, C2orf69, RAB1B,
IGFBP4, TMEM200B, EHMT1, RBMXL2, SKA2, SYT14, DUSP5, TCEAL4, NDUFA3, CRABP2, OPRL1, GIN1, CDC25B, AFF3, FAM120A2P, P2RX5, RIC1, EEF1AKMT4-ECE2, HSPA4, RBFA, LIG3, ZNF281, CCNL2, ITGB2, MAL2,
PCBP1, TCEA2, CD101, METTL5, SDHD, SLC25A37, MKNK1, LY75, CDK5, SEMA6B, SUPV3L1, UBE2Q2P16, AUTS2, CEP152, SMG6, INTS6L, CWC25, DCAF1, TRIM52, CACNG1, CDC42EP3, SELENOT, AP4B1, PIP4K2C, SH3GLB2,
TARBP1, NDUFA11, DGCR6L, SCAND1, TET3, ITGA9, PHOSPHO1, FAM220A, WNK1, STARD6, STAP1, GCNT3, PDXP, ISL2, STEAP4, KLF5, CDH26, TENT5C, ZNF319, NCF2, SUCLA2, CPEB4, ADGRG7, LYRM7, ZNF652,
ADGRD1, CCNL1, CIZ1, CCDC144NL, RPL5, MGAT5, PCNX3, CUL4B, KBTBD8, DDAH1, NRAS, CCT4, QRSL1, M1AP, RBM8A, KIAA0753, PYCR3, RAP2C, NUB1, SSH1, EFEMP2, RGS7BP, FKBP1A, EFCAB7, WDR76,
SHROOM3, SOCS5, NUP35, C1orf159, PPFIBP2, KIF25, TBCD, VSIG8, HAX1, TBPL1, ZNF689, INHBA, ZNF695, TKFC, PSCA, MAPK1IP1L, PGM2L1, HTR1A, BLM, ADORA1, DSTN, TOX4, AQP3, PMM1, PRND,
C3orf18, ZNF396, VEZF1, HPS3, LEF1, CXCR5, BHLHE41, PGAP2, NXPE3, ZNF501, WDR41, GPT2, MIXL1, PIH1D2, GTSF1, PCDH12, TOMM7, VAMP7, SECISBP2L, WDFY3, INTS4, SMOC1, NPC2, SRPRA, CMTM7,
IKBKG, PEX14, EMB, SH3BP5L, BRAP, TLCD4-RWDD3, MLKL, UCN2, LIG1, SMC1A, PIGY, STON2, IGSF11, CLDN4, PNPLA1, MAST2, AOC1, BLVRA, DNAJC19, POLL, PPIA, TRIP13, NALCN, HOATZ, CCNB3,
AASS, SYT11, CRB2, ABCC4, PDGFC, HLF, NUSAP1, CTDSP2, SNAP91, FARP2, MRPL39, STMN1, LIPG, CARD14, RING1, TMEM175, FAF2, SLC2A3, H2BC9, PIGX, DNMBP, WDR19, RETREG1, JMY, FAM124A,
UPK3A, SYDE2, CLEC2L, CELF4, MTURN, CHD5, SCN7A, OPRM1, MMACHC, RNF185, RMP64, MET, MEIOSIN, ARPC3, MRPL11, ISCA1, ZMAT4, NUFIP1, ATP10D, NARF, GBP6, GSPT1, HOXD8, PTPRA, TIMM21,
SEMA4B, TRIP4, ZNF165, NSMAF, PIGG, GAS2L3, PCGF6, MAP2K5, UBQLN2, C8G, AMMECR1L, BCL2L11, DAGLB, FAM227A, LHCGR, OPA3, PLXNA4, VAV1, THUMPD2, CCDC175, CACNB3, SFXN3, ARPC5, SURF2, GDE1,
PPFIA3, C1QTNF9B, DRC2, FBXO5, TPMT, KATNB1, MED10, RAB11FIP2, ALMS1, NOL8, ADISSP, KIAA0319L, CC2D2B, KATNAL2, DBN1, PNMA1, TMEM120A, TLE2, FMO5, EXOC5, UBXN2B, SCRN2, EPRS1, NCOA3, DENND1A,
UNC5A, RBAK-RBAKDN, REXO1, PPM1F, RPL21, SETX, RNF38, TRAV8-3, TENT4A, SH3BGR, VPS72, MRGPRX4, CT45A10, BNIP1, PHF12, WWP1, ZNF502, PDCD10, FCMR, NFIA, ORC3, PPP2R3B, SLC27A4, CERKL, RPRD1B,
ACTG1, AGTR1, P3H4, MGAM, ANKRD36, UBE2I, MACF1, ZNF23, CAST, SALL3, PRDM15, ACY1, TMEM245, CD79A, B3GALT6, NDUFS3, GAREM2, CCDC63, MDGA1, CAMLG, CEBPG, ARMCX3, CABP5, CNOT2, NR1H2,
GPD1L, AKAP7, EFTUD2, CACYBP, NIM1K, MAN2B2, MAF, SYT7, CKB, RNF8, VSIG10L, CCDC121, TMSB4X, IL9, RNF227, MTFR1L, MED30, SLC34A2, ZNF446, PTGES3L, RNF170, ITGB8, CT62, HADHB, EXOC2,
PLVAP, AGRN, TPM2, C9orf85, HSDL1, IFI35, CYP2R1, KRT15, SEM1, TXLNB, DNAJC12, DENND3, VGLL4, HOMER1, PPP1R42, CPM, CMPK2, FGFBP3, SMURF1, NMRK1, STAB1, STX12, KIF13A, TSTD2, GPR155,
TBP, SLC19A2, RASSF4, KRT17, PPARG, PCDHGA9, PUSL1, C3orf38, LANCL2, PLA2G4B, TOP3B, BOLL, HMG20A, GRIFIN, LAMTOR3, MYB, MZT2B, SBF1, TRIM2, SMIM19, BAP18, MYO18A, YBX1, KIF26A, ERICH6,
SLC2A2, KIAA2012, OGDH, LRRC32, HSF4, IFRD1, ZNF692, CNN3, DSCC1, CHCHD6, PRICKLE3, MRPS5, MROH5, GSX1, LRRC4C, TES, SERTAD1, IGHG3, PLK4, SLC39A10, ELAVL1, SLC38A6, RAB35, ELF3, EID1,
ZER1, SCG3, MEGF8, HPDL, C12orf57, CABLES2, TMEM177, TSNAX-DISC1, GGA3, FBL, KHK, ZNF593, TNFSF13B, SH2D5, VCF2, DAGLA, USP43, ECI2, UST, NFASC, TRMT44, LMTK2, PLEKHH1, TIMELESS, SNX15,
ABCD4, EMILIN2, OXGR1, TDP2, KLHL13, NEURL4, LCLAT1, FLAD1, MICAL1, IFT88, CTDSPL, EIF2B3, YRDC, PAM16, TRAM1L1, TLN1, CRBN, LYSET, PDAP1, PPP6C, NADK2, EXOSC2, MBD5, C2, CCDC61,
SLC4A7, LOC102724594, PFDN4, LEMD3, ARMCX5, MERTK, SLC25A24, FRA10AC1, ZNF326, ZNF664, DDX10, HACD3, PPP2R1A, DPP3, USH1G, CHP2, CAMP, SHLD3, NRG2, TRGV3, GLS, POU2F2, TMEM80, HSD3B7, ASPHD1,
IRAK1, TYMS, ATRAID, MGA, MTMR11, KLHL40, NTM, PLLP, WNT1, KIRREL3, B3GNT3, BTBD3, ZC3HC1, B4GALT1, RNASE11, C1orf74, ZNF776, CDC50A, PHF20L1, EIF1AX, PACRGL, RNF39, HP, THOC5, CHP1,
AP3M1, IFT25, CDS2, ST3GAL4, EIF4ENIF1, BCL6, ZNRF3, IPO13, SLC35D1, RAD54L, RHCE, ALG5, PARD3, NPL, SAT2, SLFN13, PCBD2, SCN4A, TMEM213, INSIG1, CEP57, TRABD, ASAH1, TLNRD1, MRTFA,
COX7A2L, COL17A1, SLC36A1, AGGF1, RPL36, ZHX3, ATP13A2, KANSL2, MOB3C, OR51D1, KCNJ3, DCAF16, PSMC3, CCDC134, FAM13C, SLC5A6, CDHR2, ZNF462, AP2A2, TTLL9, EPCAM, MYO6, SLC25A35, KCNK5, CORO1C,
NEK2, NSF, NALF1, ARID2, TTI2, KCMF1, KBTBD6, LRRK2, DYNLRB2, ZNF142, SLC13A5, SLC23A1, CARMIL3, ZBED8L, BCL9L, CALM3, IDI1, KLHL11, SIVA1, MED14, DHRS12, TC2N, DDX23, GABRB2, PIGP,
BLVRB, TRAJ61, TRAJ27, VNN3P, SRGAP2, NIBAN3, AKR1B1, ISCU, GATAD2B, STOML2, ZNF84, RPL22, TFB2M, SACK1F, H3-4, H2AC25, STARD13, CCL8, AGBL5, PER3, MYRFL, ACTL6A, MED13, ANTXR2, DPP7,
AKR1B15, NEUROG3, RRN3, RPS15, ABCD2, C11orf91, DEFB123, RPP21, TUBB4A, PIEZO2, THAP7, LRRC24, ZBTB16, ANPEP, SLC6A15, MACO1, PRUNE1, PSMD5, CRLF3, DPYSL2, C19orf48P, VPS29, TYSND1, MRPS31, NAV2,
DRD2, RMDN1, GDA, SYNE1, ZNF414, ARPC1B, GALNT3, CDC73, RRAS2, DRD3, CKS1B, ELF2, ZNF181, RTL8A, POLD1, RNF224, STAM2, YIPF5, PBX1, RABAC1, ADAM17, YTHDC2, SPECC1L, GRIN2B, GPR87,
CABP1, ZNF223, MARK4, CCDC71L, ESPN, PCBP4, ATP5IF1, IGF2R, BBS9, UNC5CL, C6orf58, RPS29, TVP23A, RAI1, AKAP5, TMEM143, DOCK2, CCR5, ZNF66, EIF4EBP2, TATDN2, TLR6, MAP3K21, CLSTN2, TPH2,
PLCH1, ARPC5L, ADRM1, TNFRSF10C, NEDD8, TSLIG1, PPTC7, PAPSS1, PHF6, IFT27, TFAP4, PCGF3, ZSCAN22, ITPR2, KLHL17, GEMIN8, SMARCA5, HMGA1, CFAP99, USF2, SOX8, FCGRT, NT5DC4, MAML1, SP140,
E2F3, KIF1C, VAMP5, MATN4, TTC12, POLR1G, SYMPK, DNAH6, ALG13, TCTA, EPHB2, ILRUN, SYVN1, SOX21, MICALL2, METTL13, KIFC3, VAV3, CNTRL, CPSF6, LACTB, FRMD3, ADAMTS7, FNDC4, EPHA6,
SLC12A1, ZNF250, NOLC1, GALNT8, AP3B1, CA9, PPWD1, RBL1, GCNT7, EEF1AKMT1, RPS6KB1, NAAA, AP1AR, C1orf141, SERPINB8, ZNF599, CCT5, ALDH3A2, ETFDH, ICOS, MCM2, AMPD3, TMEM184A, TBPL2, TRIM59,
KCTD8, PIM2, STK32C, WNT9A, BDNF, HLCS, CACFD1, ZNHIT3, NUP58, BNIP3, TSPAN2, NDUFA12, PRRG2, OST4, SLC51A, CDK19, ARFGEF3, ZNF888, OR12D3, TMEM190, HRH3, HSP90AB1, FAHD2A, RBM47, TREH,
CDK20, PSMA1, TUBB3, POU5F2, MDH2, TTC34, LONP1, SLC2A4RG, BMP8A, TMBIM4, BTC, CARMIL2, ZNF487, CHAT, BCL11A, DNAJA2, IL5RA, BSCL2, EID2, FUS, KLC4, VPS13B, PLD3, FBXO48, RALYL,
RTL8B, TMEM38A, RPA3, MT-CYB, SPRYD7, LEPR, ZSCAN16, VCF1, NR1D2, NHP2, CA14, CFAP54, ZNF547, ABHD12B, STAT3, MANEAL, SLC22A11, ANKRD40, MCM3, MCM8, GRSF1, FTMT, BCO2, TBX10, LRRC49,
BBX, C19orf33, LATS1, ANKRD44, VSTM2L, FSAF1, PARN, PMAIP1, TMEM266, TEAD1, ATG13, IGLJ5, EFHC2, IMMP2L, SPACA6, NPHP1, ARFGAP2, POLR2M, KIF14, WIPI2, SNAI2, PLCG2, HNRNPK, IFT81, RC3H1,
CXXC4, TPRN, SAP30BP, YPEL2, PAIP2B, RUBCNL, MSL2, SLC39A1, ZNF268, ASB7, RPS10-NUDT3, UBTD2, PAK4, CELSR1, MAP4, IRAG1, BMAL2, ARHGAP31, NOXA1, ERCC8, MYCBP, NUPR2, GTF3A, KLHL5, NSMCE1,
FBXL17, ZNF33A, FKBP3, ZBTB35, C16orf95, PCDHGA12, VCPIP1, FAM168A, NMNAT1, TRAV29DV5, CHTF18, CHMP1B, QSER1, BLTP2, IL4I1, NMBR, CEP192, SLC75A1, TMSB10, MAFA, TOP1MT, CLEC2D, TUBB2A, TRPM8, CSNK2A2,
MIEN1, SGSM2, DLST, RASA1, NSMCE4A, POLR2G, ARHGDIA, PROCR, GLIS1, APPL1, TRPC4, KRT16, HFM1, SLC17A3, SART1, DYNLL1, TEAD4, PDHX, ENOX1, GAREM1, NFAM1, TRAJ49, C16orf96, ENPP5, PHAF1,
IGSF22, LRRIQ3, HACD2, TLDC2, HMCN1, SFMBT2, KPNA4, NOCT, SLC5A10, ELOVL7, CEP120, GUCY1B1, GPATCH2L, NQO1, FGFR1OP2, MINDY2, ZSWIM7, SGPL1, VAV2, NBEA, ARSA, BCAT1, CSNK1G3, TMED10, ANAPC5,
LIPH, PACC1, SPINT4, CFAP57, ZNF282, COX10, FHL2, RNASEH2C, FIS1, RASA3, MAPKAPK5, CDC42BPB, SCNM1, ZNF222, MAP2K2, HPF1, ZNF530, RAVER2, ABCD3, WASF2, DIRAS1, CCM2, SGK1, LYNX1, KRTDAP,
RAD50, APLN, HPS1, SLAMF7, ARF5, CCNYL1, WNT2B, SECISBP2, MAFF, MAPK13, FGR, CCDC184, ANKRD13C-DT, CDC14A, ZNF251, STX4, NUTM1, COX7B, LSM6, ABCB6, KRABD4, ZHX2, RNF167, C1QC, NLK,
SRSF5, ADPGK, IL15, IQCE, SLC2A10, BRMS1, SMIM12, ZNF526, STRAP, JOSD1, MRPS30, TMEM185A, TXNIP, RNF213, PDE10A, PRKAA2, RBMX2, BMPER, PRDX1, PRPSAP1, STX17, RRM1, NOP2, TMEM229B, DYNLT5,
MAPKAPK3, FDFT1, ERO1B, S100A6, TIMM17A, WDR59, SYSRN, TTC21B, MAPK8IP2, LRCH1, KCNS1, PTPMT1, MT-ND6, FSCN1, DIP2A, MAP1S, MOCS2, CILK1, DEPDC4, TIPE2, TGFB2, IDE, TIGIT, SLC25A40, TRMT1,
MPLKIP, MLH3, MEX3A, TYW1, IFT38, SLC35E2A, PIK3R2, PPOX, ZFYVE26, ZW10, TAF15, TRIM15, MCOLN2, ELL, C6orf47, COL14A1, ARHGAP9, KCNH8, ZNF230, FSCN2, TUBA1B, LHFPL5, PPIG, FLT3LG, TOMM34,
ARL2, MCOLN1, CLP1, ZFR2, CTSZ, HMGB2, DSP, COX16, ZFP69B, NBPF9, INTS15, PMEPA1, SLC38A3, MGAT4B, SLC7A1, NUP42, AARSD1, PDE1B, SCUBE1, NDUFAF6, ZNF620, GPR25, HOXA7, ASB3, HECW1,
TRIM60, SOX6, ZNF264, CACNA1I, TSPYL5, IL10RA, NGEF, TUBA4B, SRSF6, SUCO, PXMP2, TIMM8B, SCN3A, NEK8, GFOD2, IKBKE, ASB16, PSMD13, TGM5, ASAP1, SEMA4F, SERF2, ANO10, STK35, TRUB2,
PKHD1L1, ZC3H11A, ALG8, GCLM, POPDC3, ZNF786, ZZZ3, THSD7A, SLX9, ABHD2, SRRD, RP2, CEP290, ZDHHC16, ZNF500, RAD18, CCDC125, NAGS, TCIM, HPS4, ZC3H7B, TIMM10B, UPF1, LST1, CDS1,
CEACAM7, APLF, RHBDF1, LRRC71, SSR2, SMC4, CBFA2T2, TRAV40, PIN1, MTOR, SIGIRR, ZFYVE21, GTF2F2, RMND1, LUC7L2, TUBGCP2, HNRNPAB, PPIE, CCDC43, LRRC36, TEAD3, FAM204A, TPM1, HMMR, ZNF383,
COX20, RNF126, BCL7B, ANKRD12, ITGAL, GHSR, IFT122, NSDHL, TRIM65, COQ8A, TM2D2, TMEM154, DGKD, ATG2A, FADS2, CYP20A1, DENND11, ZBTB34, SEC14L3, LAMB2, CCDC33, EVL, ELOB, GHR, TRGV5,
SCAF1, FBRSL1, ZNF738, TMOD1, IQCB1, DEPDC1B, PRSS12, SOWAHC, ZNF333, THAP12, PDE6D, MUC1, RPRD1A, PLA2G12A, ABHD18, PTPRO, ZNF781, AKNAD1, PIK3C3, LIAS, PCDH9, COL8A2, C1QTNF12, BBOF1, ANKRD23,
FAM131B, CNGA4, ZNF546, PRAME, RBCK1, PLK2, ZNF320, VAMP4, LCN2, MPHOSPH6, CCNJ, XRCC2, ERMN, DORIP1, SNRPG, MIGA1, ZNF714, CPED1, EYA2, NRBP1, CDC42, MMP17, PLAGL2, ZCCHC24, ZDHHC2,
ATG4D, FIG4, RECQL4, SLCO3A1, IGKC, ALKAL1, CXorf58, CZIB, ANXA5, GALNT13, SLC31A1, IQGAP1, CENPBD1P, NIPA2, PROS1, NPSR1, DGCR8, LRRC20, MMP3, PPP2R2C, IKBKB, XBP1, SLC25A51, ZNF141, DYNC2LI1,
GRAMD4, SMCO4, TOR1AIP1, PEAK1, TEP1, TXLNA, VPS9D1, PLAAT5, INPP4A, FAM43A, APOE, CRACD, OVCH1, DNAH14, ANO5, SYNCRIP, LOC400499, ATAD2, LTA4H, ANOS1, RABGAP1, PCYT1A, EGFLAM, GTF2A1L, MRPL38,
COA5, BSX, HAO2, GPRIN1, WDR6, SBNO1, KRT5, FBXL8, ARID3C, POP1, HSPB8, ANP32A, SAMHD1, MTLN, SMAD4, ZDHHC21, SLC6A6, CADM3, HSPA1B, RSU1, SLC9A5, MIPOL1, ATP5F1B, TACC2, LYRM1,
SMIM36, PIK3AP1, TCEANC2, AFMID, CDC42EP4, GPKOW, GNE, ALDH2, LAMTOR2, DHX29, ILK, KMT2A, TOLLIP, FTCD, COPS7B, EXTL3, SLC2A11, P4HA1, TM6SF1, KIF1B, MARVELD3, NR0B1, ESPNL, SGSM1, TRAJ28,
RARS1, GPC2, CD22, ZFYVE9, ZSCAN32, TXNL1, IL1R1, DGLUCY, CYTH1, PPP1CB, PHACTR1, BEND6, SLC35F3, TGFBR3, TMPRSS7, BAG1, NANP, SPRTN, BRCA2, USP47, SETD7, CTSV, KAZALD1, FCRLB, ACOT13,
U2AF2, RCL1, KATNIP, ZNF433, COMMD8, SLFN12, BMP2, SSU72, CAPN5, FTH1, FGF19, GRIN2D, GOLPH3, SDCBP2, PARK7, ARL6IP1, DOCK1, TRAV13-1, DNTTIP1, DNAJC7, RPL4, FBXO45, C17orf75, EIF2AK1, SSH2,
MRPS7, CHD1L, MED19, METTL2A, PTPN14, CDKN2C, DNAAF9, VPS4B, ZNF549, COMT, TMEM186, FOXN3, DHX37, EXOC6B, BCAS2, MBOAT7, CD63, CANT1, NFYA, SCN8A, TEX264, GALNT2, SOX12, CMTM3, AP3S2,
SSBP3, LMCD1, ADGRG5, SLC43A2, DMTF1, NAB1, RAB40C, TMEM221, MS4A6E, HMX2, ZBTB26, EXOSC9, LPXN, STRN, CD209, DNPEP, RPL3, SEPTIN8, NEK10, KRT7, SMG9, ZNF324B, CHST2, FKBP15, TACC1,
CFAP53, PAN2, SF1, AIRIM, SPATA18, SEPTIN9, DRAM2, TLR3, NPFFR1, NAPB, HGF, DKFZp434P228, TOGARAM2, LRCH2, RIC8A, ACHE, ACSF3, ZNF358, LRRC57, LSM1, MT-CO3, TMEM223, FSTL3, C1QBP, WDR89,
NACC1, ZNF426, HCCS, PROX1, DFFB, SYT1, AEBP2, CISD3, ALDH1A1, ZNF827, AKAP1, UBE3A, MTFMT, ZBTB49, ALG14, MAMLD1, EXOC8, DYRK2, YEATS4, OTULIN, RANBP6, MATK, MZF1, SEC22B, ADCY10,
GABPB1, SHANK1, PARD6B, EMP3, NME2, HAUS5, H2BW1, HIRA, MNMIP1, HMGCL, ZNF394, KDM5C, HINT1, ARHGAP30, DALRD3, NEMP2, CNTN3, ARF3, AIG1, CHMP4C, KIF4A, CNR1, QNG1, ZNF566, WT1,
SLC41A3, TESK2, ITPKB, LAPTM4B, FCRLA, GABPB2, BLOC1S5-TXNDC5, PRSS22, PBRM1, PRKAB1, ABCC5, EAF1, MMD, IMP3, ZNF20, CTCFL, C1R, ZFHX2, XPO5, SPICE1, BCOR, SNX18, LARP4B, H2BC18, ABTB3,
SLC25A16, HDAC1, WDR53, HSP90B1, GIMAP8, RLIM, PPP1CA, KCNH3, KLHL20, RFPL2, SACS, MASTL, PI4K2B, ATP6V1E2, XPA, ATP6V1G2-DDX39B, PPIH, LARP6, AXL, ANKRD11, PRKAR1B, WNT7A, PATJ, CENPV, CD302,
RASD1, UTP23, RRP15, CCDC66, FAAP24, C9, PEX11G, SLC7A5, PLEC, TMTC3, LMO7DN, DHX57, CLCN3, CLPTM1L, DUSP16, MYO5C, INTS11, APOBEC3B, AHCTF1, PTK7, DBT, PITHD1, FIMP1, CDC42SE1, GABRA6,
NOA1, STXBP4, NOL12, SYNPO, METAP1D, PDE4A, MTHFD2L, TYRO3, OSBPL8, PRSS2, WBP2NL, GABBR1, ZNF580, TNPO3, ANLN, MEAF6, CARS2, ATRX, SRF, TNFRSF12A, SMAD9, LEO1, SLX4, GLCCI1, EREG,
THAP8, NIPSNAP3B, ZNFX1, TNFRSF1A, LSM11, RABEP2, ESRRB, PHF10, LCK, SLC25A28, APEX2, AGO3, TIA1, TNRC6B, NICOL1, SF3B6, PRICKLE4, IL31, DEF6, CHERP, GJA3, SS18, SPEF2, KCNJ6, CHI3L2,
ZNF177, RSPH3, SLC35A4, KCNK9, USP49, IL31RA, DLG3, NDUFC2, TULP3, MEF2B, SNU13, SQSTM1, PON3, MYEF2, MAGIX, TDRD6, FAT1, PON2, NAV1, CFAP45, ZNF704, ZNF195, MIGA2, CPT2, CD24,
RCAN2, CBY1, CRISP2, DCTPP1, SGSM3, CAMK1, NEK1, GCFC2, TMC1, PDXDC1, DNAH7, TMIGD3, ZNF430, RGL1, SEC61A1, RIDA, HOXA6, YIPF3, GARRE1, PODXL, HSPA2, GRB7, CLASP1, MRPL30, ESRP1,
NCBP2AS2, H2BC12, PIGBOS1, SHROOM1, CPAP, VMAC, ENTREP2, PWP1, COPB2, RNF220, RILPL2, NSA2, PIGZ, C10orf105, HENMT1, NR1D1, LONRF3, MRAS, PGAP1, ATG16L2, EMG1, XPO7, ZFP37, FAM120A, ERMAP,
TMEM247, OLFML2B, ADCY2, GOLGA3, ZNF615, PCDHA8, CHD3, SLC1A3, C1QA, PSG4, U2AF1L4, MPZ, HERPUD1, SUPT4H1, TDRD12, CCDC192, ATP6V0A1, PHLDB3, ZEB1, LRTOMT, PZP, MAGI1, ARHGAP12, CRYBG3, MAP2K4,
UQCRC2, LRIF1, TNS1, ALG1, ZNF772, WASL, SCRT1, P2RX6, SH2D7, PTCD3, SHMT1, EDEM1, TNN, BCAS4, STX2, MOSPD1, CPT1C, ARID1A, PTH1R, DPP4, C9orf40, TRA2B, MFAP5, TACO1, CRADD,
CLUL1, CD151, CFDP1, RPS13, E2F8, PRMT1, ING2, SEC62, TRMT6, PTHLH, NIPAL3, IDH3A, MRPL15, CNTNAP5, ZNF225, ADGRL3, SPACDR, TNFSF4, LRSAM1, DMKN, ANKRD1, TMEM263, TAOK1, ELOA, IQCH,
GLIPR1L1, UBXN6, SLC19A1, TMEM63C, HSD17B10, POLDIP3, MC3R, GLRX, CRIP3, SIRT5, SMNDC1, TMEM185B, TBC1D13, TTLL7, SLC16A2, SANBR, GULP1, HSF1, EGR2, KLK8, C2orf76, FLT1, CDR2L, DZIP3, SMC6,
STK32A, CDAN1, MBNL2, ARL6IP6, ADGRL1, CAMK2B, ZNF800, ARL5B, MRPS10, MRPL33, LYPD5, CLK2, HMGXB4, FGFRL1, FBXO30, VEZT, SP140L, PNPO, DHX9, SPEN, NTPCR, PLA2G4D, PRUNE2, LOXL2, SUPT7L,
WNT2, CLEC4D, ALDOA, SETD5, MKKS, ESYT2, ARHGAP28, DAD1, SHISA2, CAB39L, PORCN, SNRNP48, POLR3H, IL17RE, EFCAB6, CDNF, CCDC39, TNS4, MAD2L1BP, ARIH1, MED17, ABCF2, GRB2, ATP5PF, SPHK1,
ESYT1, CYB5D2, KCNE2, EPYC, PITPNM2, VEGFC, TNFRSF6B, LRATD2, RNF157, CPA4, PCDHAC2, UBAP2, CIAO2A, MC1R, HEATR3, PLS1, GLRX3, HMOX2, NDUFS2, ATP11C, DHRS1, AKIRIN1, HEG1, VPS28, TEX15,
SCGB1C2, ABHD17C, UNC80, CTRB1, PTPRB, IL17REL, CKMT2, ARL3, CGB1, DTNB, TMEM237, AZIN2, NMD3, HHAT, RPH3AL, NSG2, SMIM26, DIS3L2, EXPH5, TGIF1, DCAF17, ZNF256, FAM50B, XRCC6, NR2C2AP,
GRB10, ELFN2, MOGAT1, MSANTD2, ZDHHC1, GNG2, TUBB6, AIF1L, TENT4B, NCOA6, C8orf48, TRIP10, DPH7, ARSD, MIR1915HG, TECR, C20orf203, RRAGC, AHCYL2, HHIPL1, KLK15, PGPEP1, TTC9B, TSGA10, ELMO3,
MRM1, PLA2G15, UBE2Z, STAG2, SMU1, BICD1, WDPCP, CAMK2N2, ZKSCAN3, SLC15A2, GLUD1, TNFRSF19, DCAKD, KIF2B, FAM13A, TDG, C3orf70, XPOT, KRT80, ODR4, RSPO3, WDR13, MTA2, TMEM42, EHF,
EME2, ROR1, C1orf35, AP1S3, ZNF611, EIF4G2, KDM3B, GTPBP1, SGK2, TRBJ2-2, FANCD2, MRTO4, PRELID2, RETSAT, INO80C, PDE11A, ELL3, ADAMTSL3, CD59, CDC37L1, ZNF865, OCLN, ARSL, ARHGDIB, ZYX,
ABHD17A, CEP126, OTULINL, NPAS1, KCNN4, MCMDC2, ASAP2, EMC6, ANXA2R, CYP26A1, ATP2A2, PDE7B, PDZD2, AP5S1, C6orf89, NRSN2, XRCC5, ARID3B, LSM8, CLK1, NCK1, ARPC1A, ALKBH5, SNRPB2, CCNE2,
SLC25A26, CRK, RNF14, ACAD8, ALDH9A1, CUEDC2, MPP3, TXK, BAMBI, GALNT7, FGFBP2, NWD2, LGI2, PLRG1, ZNF589, ARMC10, GPR180, ECSIT, ZNF322, LDHA, FBXW7, ANXA11, ANKFN1, TCP11L2, B4GALNT1,
ENTPD2, FREM3, TCFL5, RDX, SPRR1A, FBXO11, ASPRV1, SERPINA7, NOP10, SGCE, ZNF70, RTN4RL1, LYSMD1, AKR1C3, DLL3, CLASRP, EEF1A1, FKBP5, CADPS, IL23R, LAMB3, SLC23A3, CKLF, TTC9C, SDHAF1,
TBCC, DAPK1, SRI, FOXM1, UBR3, FZR1, VAT1, KLHL36, PTGES2, CNOT9, CAPG, NUP62CL, SORT1, LYPLAL1, BHLHE23, BTG3, PGS1, NUP37, ZNF763, DNAJB5, AMDHD2, NOL11, ERGIC1, PIWIL4, DYNC1LI2,
ISG15, TRIM62, BECN1, CREB3L4, ZSCAN5A, PCDHB13, GAS7, DPY30, RNF123, SYN2, ZC3H12D, CDH12, FAT4, MYEOV, ACER2, NELFB, FLVCR1, MOGAT3, NAT9, RPAP1, RER1, ELOVL3, WNT16, PSD, LMNA,
SLC16A3, LGR6, RBM38, SLC10A7, SHF, PANK4, SHPK, TRAIP, SSR1, CUX1, COL19A1, PHKG1, MMP15, ANKRD50, S100Z, RPL31, SAMD11, AAMDC, EOGT, C1RL, FYCO1, ABHD16A, NOL9, HEYL, SLC16A9,
INF2, ADAM9, SCAND3, SNX7, ZNF263, TTC23L, PABPC1L, ANO8, SLC71A3P, TNFSF12, CHST5, IL12RB1, DCBLD1, NEU4, TFDP3, PLXNA2, M6PR, ZNF852, CKLF-CMTM1, TMEM168, FNDC11, CYB561A3, MBNL1, SLC39A6, SPOUT1,
VASH2, LDLR, EPB41L2, PHF1, ZNF771, PAXIP1, TAFA2, PTGER3, SAR1B, SPAG7, BUB3, BST2, PRKAR2A, EZH1, RABGEF1, HOXA13, GPATCH8, CCDC83, S100A8, ZC3HAV1, KLK2, CSNK1G1, UPF3B, TSPAN15, ARL14,
EXOSC10, NIPSNAP2, SEMA6C, SYCP3, LCORL, SOX7, DBX2, ACAP2, HDHD3, TAP2, MEMO1, RERGL, HDGF, LTB4R2, EXOC7, ELAVL2, FNDC5, EIF2B2, UFD1, TTC19, ARHGEF4, GINS3, AURKA, ZNF227, CFAP92,
DRC12, DCUN1D4, FAM184B, OAT, CPSF2, TOM1L2, COL16A1, MDN1, REEP4, NPM2, NEDD9, SEC23IP, MMRN1, PRDX2, MYCN, TMEM41B, MEOX2, SMPD3, TMEM271, RGS4, GAB4, CARNMT1, SMIM13, FLII, PIGV,
TNFSF14, NKRF, GNAI1, PPP1R3B, GATD1, SUSD1, RSBN1L, MYSM1, VNN1, H2BC21, ZBED6, MB, CRELD2, BORCS7, BORCS5, ZSCAN12, MED16, BTF3, FAM151B, C1QTNF1, PRPF18, ITIH5, ACO2, TNIP1, HHEX,
MCRIP1, PDZD8, MTG1, ITGA2B, SLC12A8, CCM2L, MT1A, OGFR, OSGIN2, RBM42, HDAC9, CRKL, SLF1, POLR2J, PAX9, ADAP1, ZFAT, UBR5, TM7SF2, ZNF71, SACK1B, TCF24, PPP1R21, RPLP0, DLGAP4,
JPH3, DNAJC25-GNG10, SHB, ARL5A, ATG16L1, ZC3H11D, CALR3, PAGR1, TOB1, PGF, KCTD15, MAGI2, IDH3B, ZNF423, GFM1, ULBP3, BEND3, MED23, YIF1B, CREG2, BLMH, RAX, ZNRD2, KIF17, RBM48,
CPVL, TNS3, CLMP, DEPDC5, LITAFD, BTBD10, RPL23, CYB5D1, NFE2L3, NADK, IQGAP2, ABCA4, DPP8, KIF3C, PLEKHH3, TWIST1, RCVRN, DDX28, TDRD5, LYPLA2, PCDHA10, PMPCA, RBSN, LGALS9, RPS5,
PDIA4, ZNRF1, ZBTB42, MDFI, ZC3H13, ADM2, HAUS2, ZNF560, ANKEF1, ZHX1-C8orf76, ALG6, HSD11B2, TOR4A, PPP1R2, KCNG3, TVP23B, COPS9, CFAP210, TRIP6, ZBTB7B, TLE3, PDK3, CARMIL1, NR2F6, POLR3F,
MAN2A2, ALDH5A1, RHBDL2, IGF1, TRIB2, ODC1, CCND1, HSPG2, COL20A1, DCP1A, MYOF, FRAT2, PPA2, SPATA6, ADGRL2, FICD, LMTK3, CIT, CEMIP, HSPE1, ZIC5, CTRC, TLE4, TLK2, MPPED2,
ASF1B, CFAP20, RFC2, KCNMA1, ASNSD1, NAGA, BCL2L1, JAG2, DSE, CC2D1B, ZNF30, CYB561D1, WDR27, CRELD1, ABCA3, CADM2, CCDC169, PRRT3, HNRNPA3, DERL2, ST20, NUCLEOLIN, TMEM205, ZCCHC2, HUS1,
HEXA, CFAP184, ATP5MK, PTCD1, NDUFS7, ANTKMT, CDK11A, RPP14, COPS5, CDC16, ARMC8, IL40, PTK6, SP100, UTP20, C9orf43, MOXD1, YAF2, COX5A, VRTN, HSPA4L, CSRNP2, RELL2, GREB1L, ERMARD,
PDCD2, PARVB, PNMA8C, SMIM10L2A, MRPL58, IMPA1, YKT6, LRRC58, SNORC, CHCHD7, LRATD1, OAS3, GRHL1, C10orf62, ZNF540, PLEKHM1, STXBP3, EWSR1, AURKAIP1, DENR, CELSR2, RPL9, COIL, NEK6, BAG3,
H2AC14, HMBOX1, MED8, ZNF74, JADE2, PRMT7, AKAP17A, TRAF6, SERINC3, TNFRSF8, XCR1, DYNC1I2, ZSCAN9, STIM1, RNF152, WDR90, THOC3, PACS1, NGDN, KLRK1, TNNC1, AMOT, AMPD2, RPS6KA4, MAGEA8,
CASD1, AOPEP, ING5, RFESD, BTBD7, TRIAP1, N4BP3, CELF5, PLSCR4, NRXN2, DNAJC11, METTL27, ST6GAL1, CHRM3, BBS12, SPATA4, BMP1, QRFPR, HBEGF, NECAB3, EPHX4, CHGB, TMT1B, ATP5PD, ITCH,
GFRA2, ZNF773, RPUSD2, DNAAF8, RNF141, HDAC8, DHX32, MTDH, HSDL2, GTF2E2, COPS6, FSD2, ZNF613, KIF1A, PCDHGA2, MXI1, DCLK1, ULK4, HNRNPUL2, PGAP3, MIER1, NAT10, ARRDC1, PDCD6IP, TRIM25,
ADNP, LPAR1, NIPAL2, HCFC1, TRMT13, SOX5, LNX1, BICDL2, MOSMO, RIMOC1, MKRN2OS, FBXL5, NFKBIL1, CHCHD3, KANSL3, GRID2, HOOK2, TMEFF2, ZYG11A, RPIA, TRMT61B, HYDIN, SPATA7, JUNB, MICALL1,
BDP1, ERF, IFI44L, SPNS1, TBC1D31, TOP2B, HIKESHI, HNF1A, SLC25A4, TNFRSF21, GPR39, MSL3, MMGT1, COX6C, MYC, WDR83OS, ATF7, SMAD3, MCMBP, NKD2, NEFL, CD99, PDCD11, SYPL1, RBM27
